Organism: Homo sapiens
Source: ChEA3 tissue library, urinary
Content: genes co-expressed with the factor in samples of this tissue

Co-expressed genes (300):
SEPTIN3, ADD2, CENPV, RND2, MPP2, CAMKV, MDC1, ZDHHC22, IGF2BP1, PAICS, RIMS4, SALL2, CENPH, CIB2, HTR6, TMEM121B, FAM53C, CSNK1E, DPYSL5, WBP11, SNCB, NAF1, CDC25A, MSX2P1, CBX2,
JPH3, PHF21B, KIF5A, NASP, REEP2, CCKBR, CDC7, TUBB2B, ACTL6B, SCML2, RCC2, CRYGEP, MSH6, AKIRIN1, AKIRIN2, SMARCD1, KDM1A, CHEK1, ENHO, PPM1E, TUBB, ZNF689, BARHL2, RP11-554D14.2, CDC25C,
FTLP12, ORC1, TBCE, CHAF1A, ZNF74, SYT3, PELP1, WDHD1, SULT4A1, SNRPA1, TTLL4, UNG, SLC27A6, DHX33, NR6A1, USP28, CERS1, NONO, HDAC3, NCAPH, MCM3, MAD2L2, NPIPB6, DTL, SLAIN1,
HNRNPC, CDC6, BRSK2, RAD54L, BUB1, GTF3C2, SGO1, MAD2L1, CECR2, TIMELESS, ARHGAP19, TMEM221, RCOR2, NELL2, SSRP1, KCNQ2, RP11-423H2.1, MCM6, USP39, SMARCC1, HAND1, CCNJ, NUDT11, PARP1, NVL,
CHEK2, ENTREP3, GTPBP1, NCAPD3, CNIH2, FOXD3, CENPU, NCAPG2, GYG2, RDM1, ZC4H2, PCDH19, RFC2, NUDT10, FOXA3, GBX1, NKAIN1, CCDC77, FBXO5, KDM4D, CHRNA3, BLM, MSH2, DHFR, CCDC117,
CLPSL2, NME4, SYP, NOLC1, MAZ, FOXK2, EXOSC10, NCAN, CHTOP, EDC3, RNPS1, MASTL, HROB, PCYT1B, RADIL, CDCA7L, SIMC1, HSPA14, DLX4, UBE2O, HSP90AB1, GNL2, HMG20A, MCM10, IGDCC3,
GINS1, LIN28B, DIRAS1, AURKB, ANGEL1, TOP3A, SLC16A1, NKX2-5, SUPT16H, NUP205, LSM12, CDC23, ORC3, GAREM2, CPNE9, ZNF589, PIP5K1A, BEND4, ADSL, RAD51AP1, RPA1, WASF1, KHSRP, POLR3A, PSMC3IP,
BUB1B, EXOSC9, ART5, VPS33A, SLC2A3, HMGXB4, ZNF286A, SEC61A2, TMEM31, GFY, EIF2S3, TAF5, API5, TCOF1, ZKSCAN2, GPR19, GH2, CDT1, SIN3A, RPRD1A, ARRB2, RMI2, ERCC6L, KNOP1, GNAZ,
PPAT, BLMH, NT5C3B, ENAH, B4GALT6, PCGF6, LMNB1, PRMT5, XPO5, YWHAE, TBP, BIRC5, HDAC2, ZNF48, LOC102724560, SNRPA, CCDC92B, CNOT10, MND1, ZIC2, NALF2, PPP1CC, HCN4, NAA15, SMARCA5,
MTHFD1, SRSF12, CTPS2, SH2D7, TXLNG, ZBTB39, PTF1A, DPF2, FBL, LARS1, JAKMIP1, BEND3, SPSB4, BRD7, RNASEH2A, POLA2, RNF138, PDZD4, EMILIN3, GATA4, MRPL10, AGK, FOXRED2, RIMKLA, KCNC1,
SV2A, ITPRIPL1, FOXM1, CSTF3, MTF2, DNAJC18, TEKT3, MPI, RAB39B, PAXIP1, IQCC, ZBTB12, TRIM37, CDCA5, NT5DC2, TICRR, BOD1, AGBL5, PPIL1, VRK1, NCAPD2, DHX57, COPG2, SYNDIG1L, HSF2,
CEP85, HIC2, ELOVL4, SAAL1, PSIP1, PUDP, MCM7, CHD1L, KIF2C, RP11-486O13.5, ABCF1, NUP93, PRIM1, AUNIP, CHST10, RNF157, PRC1, LBX1, KIF11, TP53, ACVR2B, NKX1-2, VSX2, EIF4A3, FAM216A

Transcription factor: ARID3B (AT-rich interaction domain 3B)
